Organism: Homo sapiens
Source: Gene Ontology annotations
Aspect: biological process
Evidence codes: IBA biological aspect of ancestor; IDA direct assay; IEA electronic annotation; IMP mutant phenotype; TAS traceable author statement

Genes annotated directly (18):
- DTL (denticleless E3 ubiquitin protein ligase adapter): involved in, IDA PMID:20129063
- FAAP20 (FA core complex associated protein 20): involved in, IMP PMID:22266823
- MAD2L2 (mitotic arrest deficient 2 like 2): involved in, IDA PMID:20164194
- PARP10 (poly(ADP-ribose) polymerase family member 10): involved in, IDA PMID:24695737
- PCLAF (PCNA clamp associated factor): involved in, IMP PMID:23000965; IBA
- PCNA (proliferating cell nuclear antigen): involved in, IDA PMID:20129063; IBA
- POLH (DNA polymerase eta): involved in, IDA PMID:20388628
- POLI (DNA polymerase iota): involved in, IDA PMID:20388628; IBA; IEA
- POLK (DNA polymerase kappa): involved in, IDA PMID:28297716
- POLN (DNA polymerase nu): involved in, IMP PMID:19908865; IDA PMID:20102227
- PRIMPOL (primase and DNA directed polymerase): involved in, IMP PMID:24240614; IMP PMID:24267451; IBA
- REV1 (REV1 DNA directed polymerase): involved in, IDA PMID:10536157; IDA PMID:23143872; IEA
- REV3L (REV3 like, DNA directed polymerase zeta catalytic subunit): involved in, IDA PMID:24449906; IEA
- SPRTN (SprT-like N-terminal domain): involved in, IDA PMID:22681887; IDA PMID:22902628; IMP PMID:23042605; IMP PMID:23042607; 1 more
- USP10 (ubiquitin specific peptidase 10): involved in, TAS
- USP43 (ubiquitin specific peptidase 43): involved in, TAS
- VCP (valosin containing protein): involved in, IMP PMID:23042605
- ZBTB1 (zinc finger and BTB domain containing 1): involved in, IMP PMID:24657165

Further genes annotated to more specific terms (7):
POLD1, POLD2, POLD3, POLDIP2, POLE2, POLQ, RCHY1

GO term: translesion synthesis
The replication of damaged DNA by synthesis across a lesion in the template strand; a specialized DNA polymerase or replication complex inserts a defined nucleotide across from the lesion which allows DNA synthesis to continue beyond the lesion. This process can be mutagenic depending on the damaged nucleotide and the inserted nucleotide.
Identifier: GO:0019985
Synonyms: bypass DNA synthesis
Parent terms: is a DNA damage tolerance; is a DNA synthesis involved in DNA replication
Child terms with annotated genes: error-prone translesion synthesis (11); error-free translesion synthesis (5)
